Compound: ICI-199441
Species: Homo sapiens
Database: Probes & Drugs

Targets (13):
- ALDH1A1 (aldehyde dehydrogenase 1 family member A1): biochemical pActivity 4.4
- CYP1A2 (cytochrome P450 family 1 subfamily A member 2): biochemical pActivity 4.5
- CYP2C19 (cytochrome P450 family 2 subfamily C member 19): biochemical pActivity 6.5
- CYP2C9 (cytochrome P450 family 2 subfamily C member 9): biochemical pActivity 7.0
- CYP2D6 (cytochrome P450 family 2 subfamily D member 6 (gene/pseudogene)): biochemical pActivity 7.9
- CYP3A4 (cytochrome P450 family 3 subfamily A member 4): biochemical pActivity 5.2
- LEF: biochemical pActivity 5.2
- OPRD1 (opioid receptor delta 1): biochemical pActivity 6.92; cellular pActivity 7.62
- OPRK1 (opioid receptor kappa 1): agonist; biochemical pActivity 10.4; cellular pActivity 9.94
- OPRM1 (opioid receptor mu 1): agonist; biochemical pActivity 7.28; cellular pActivity 7.28
- TP53 (tumor protein p53): biochemical pActivity 4.8
- TSHR (thyroid stimulating hormone receptor): biochemical pActivity 4.5
- UTS2R (urotensin 2 receptor): biochemical pActivity 5.4
